Organism: Homo sapiens
Source: miEAA, miRWalk Diseases mature

microRNAs (1):
- hsa-miR-101-3p

microRNA set: Herpes Simplex
